# autosomal dominant distal hereditary motor neuronopathy 7

Organism: Drosophila melanogaster
Source: Alliance of Genome Resources disease annotations
Evidence codes: IEA electronic annotation

An autosomal dominant distal hereditary motor neuronopathy that is characterized by slowly progressive distal atrophy and weakness affecting first the upper limbs and later the lower limbs and vocal cord paresis and that has material basis in heterozygous mutation in the SLC5A7 gene on 2q12.3.

Associated genes (1):
- ChT (Choline transporter): implicated via orthology, IEA based on SLC5A7 (Hsa)

Identifier: DOID:0111199
Synonyms: dHMN7; DHMN7A; DHMNVP; DHMNVPy; distal hereditary motor neuronopathy, Harding type VIIA; distal hereditary motor neuronopathy type 7
Parent terms: is a autosomal dominant distal hereditary motor neuronopathy; is a motor peripheral neuropathy; is a Vocal Cord Paralysis
